Disease: Frank-Ter Haar syndrome
Species: Homo sapiens
Database: Rat Genome Database disease ontology annotations
Description: An otopalatodigital syndrome spectrum disorder characterized by megalocornea, multiple skeletal anomalies, characteristic facial dysmorphism (wide fontanels, prominent forehead, hypertelorism, prominent eyes, full cheeks, and micrognathia) and developmental delay that has material basis in homozygous or compound heterozygous mutation in the SH3PXD2B gene on chromosome 5q35.1.
Identifier: DOID:0111789
Synonyms: BORRONE DERMATOCARDIOSKELETAL SYNDROME; Borrone Di Rocco Crovato Syndrome; FTHS; megalocornea, multiple skeletal anomalies, and developmental delay; Melnick-Needles syndrome, autosomal recessive; SH3PXD2B-RELATED CONDITION
Parent terms: is a autosomal recessive disease; is a otopalatodigital syndrome spectrum disorder; is a congenital heart disease; is a syndrome; is a skin disease; is a arthropathy; is a Developmental Disabilities; is a mitral valve prolapse
Evidence codes: EXP inferred from experiment; IAGP association of genotype and phenotype; ISS sequence or structural similarity

Genes annotated directly (1):
- SH3PXD2B (SH3 and PX domains 2B): EXP from CTD; IAGP from ClinVar; IAGP from OMIM; 6 more
